Organism: Aspergillus nidulans FGSC A4
Source: Gene Ontology annotations
Aspect: molecular function
Evidence codes: IEA electronic annotation

Genes annotated directly (3):
- ANIA_02835 (uncharacterized protein): enables, IEA
- ANIA_02192 (uncharacterized protein): enables, IEA
- ANIA_00836 (D-arabinono-1,4-lactone oxidase): enables, IEA

Further genes annotated to more specific terms (14):
ANIA_00623 ANIA_02175 ANIA_02590 ANIA_03901 ANIA_04421 ANIA_04424 ANIA_05146 ANIA_07055 ANIA_07890 ANIA_07984 ANIA_08587 ANIA_08744 ANIA_09014 p2ox

GO term: oxidoreductase activity, acting on the CH-OH group of donors, oxygen as acceptor
Catalysis of an oxidation-reduction (redox) reaction in which a CH-OH group acts as a hydrogen or electron donor and reduces an oxygen molecule.
Identifier: GO:0016899
Parent terms: is a oxidoreductase activity, acting on CH-OH group of donors
Child terms with annotated genes: D-arabinono-1,4-lactone oxidase activity (3); (S)-2-hydroxy-acid oxidase activity (10); long-chain-alcohol oxidase activity (1); hexose oxidase activity (2); pyranose oxidase activity (1)
